Organism: Homo sapiens
Source: DSigDB
Evidence: PubChem bioassay activity

Targets (14):
- AHR (aryl hydrocarbon receptor): Potency 13.3332 uM; AhR Potency (uM) 16.7855 uM; AhR Potency (uM) 17.7801 uM; AhR Potency (uM) 20.0875 uM
- ALDH1A1 (aldehyde dehydrogenase 1 family member A1): Potency 0.0794 uM; Potency 1.9953 uM; Potency 3.5481 uM
- ALOX15 (arachidonate 15-lipoxygenase): Potency 19.9526 uM
- AR (androgen receptor): Potency 18.9959 uM; Ratio Potency (uM) 54.941 uM
- CXCL8 (C-X-C motif chemokine ligand 8): Potency 66.8242 uM
- CYP19A1 (cytochrome P450 family 19 subfamily A member 1): Potency 26.6032 uM
- EHMT2 (euchromatic histone lysine methyltransferase 2): Potency 4.4668 uM
- GMNN (geminin DNA replication inhibitor): Potency 29.8554 uM
- HTT (huntingtin)
- NFE2L2 (NFE2 like bZIP transcription factor 2): Potency 2.7306 uM; Potency 3.8571 uM; Ratio Potency (uM) 5.66142 uM; Ratio Potency (uM) 9.32377 uM
- NR1I2 (nuclear receptor subfamily 1 group I member 2): Potency 35.4813 uM
- PPARD (peroxisome proliferator activated receptor delta): Potency 54.941 uM
- PPARG (peroxisome proliferator activated receptor gamma): Potency 44.6684 uM
- TDP1 (tyrosyl-DNA phosphodiesterase 1): Potency 1.1886 uM; Potency 1.6789 uM

Compound: tert-Butylhydroquinone
